microRNA set: regulation of spontaneous synaptic transmission (GO:0150003)
Species: Rattus norvegicus
Database: miEAA, GO Annotations indirect mature

microRNAs (3):
rno-miR-195-5p, rno-miR-29b-3p, rno-miR-124-3p
